# GOBP_MYOTUBE_DIFFERENTIATION

Organism: Homo sapiens
Source: MSigDB 2026.2.Hs, GO biological process

myotube differentiation

Members (130):
ACTA1, ACTN3, ADAM12, ADAMTS15, ADAMTS5, ADGRB1, ADGRB3, ATP11A, AVPR1A, BDNF, BHLHA15, BHLHE41, CACNA1H, CAPN2, CAV2, CCN3, CD53, CD81, CD9, CEACAM5, CFLAR, CNTNAP1, COL6A1, CYP26B1, DMPK,
DOCK1, DOCK2, DOCK5, EHD1, EHD2, ERVFRD-1, ERVW-1, FBXO22, FER1L5, HDAC4, HDAC5, HDAC9, IGF1, ITGB1, KCNH1, KLHL40, LMOD3, MAML1, MAPK14, MEF2C, MIR1-1, MIR133A1, MIR133B, MIR200B, MIR206,
MMP14, MYEF2, MYF5, MYF6, MYMK, MYMX, MYOD1, MYOG, MYORG, NACA, NKX2-5, NOS1, NOTCH1, NPHS1, PIEZO1, PLEC, PLEKHO1, PPP3CA, PPP3CB, PTGFRN, RBM24, RIPOR2, RPL10, RPL10A, RPL11,
RPL12, RPL13, RPL13A, RPL14, RPL15, RPL17, RPL18, RPL18A, RPL19, RPL21, RPL23, RPL23A, RPL24, RPL27, RPL27A, RPL28, RPL29, RPL30, RPL31, RPL32, RPL34, RPL35, RPL35A, RPL36, RPL36A,
RPL37, RPL37A, RPL38, RPL39, RPL3L, RPL4, RPL41, RPL5, RPL6, RPL7, RPL7A, RPL8, RPL9, RPLP0, RPLP1, RPLP2, RYR1, SCGB3A1, SELENON, SHOX2, SIK1, SIX4, SKI, SMYD1, SORT1,
TBX1, TMEM119, TMEM182, UBA52, XBP1

Exact source: GO:0014902
